# ZR751 BREAST TenPx10

Organism: Homo sapiens
Source: Enrichr library CCLE Proteomics 2020
Set type: proteins with high abundance in a cell line or tissue by mass spectrometry
Resource: https://portals.broadinstitute.org/ccle

Genes (656):
AADAT, AAGAB, AARS1, ABAT, ABCA12, ABCF3, ABRAXAS2, ACBD3, ACLY, ACOT4, ACP2, ACTR10, ACTR1A, ADAP2, ADCY6, ADSS2, AHCYL1, AHCYL2, AIDA, AIP, AKR7A3, AKT1, AKT2, ALDH16A1, ALDH4A1,
ALDH9A1, ALDOA, ANKRD13D, ANXA7, AP1B1, AP1G1, AP1G2, AP1M2, AP3B1, AP3M1, AP4B1, AP4M1, APEH, APOD, ARCN1, ARF3, ARFGAP2, ARFGEF1, ARFGEF2, ARFGEF3, ARFIP1, ARFIP2, ARHGAP1, ARHGAP27, ARHGAP35,
ARHGAP8, ARHGDIA, ARHGEF10L, ARHGEF12, ARHGEF16, ARL8A, ARLN, ARMH3, ATG12, ATP2A1, ATP2A3, ATP6V0A4, ATP6V0D1, ATP8A1, ATP8B1, ATP8B3, ATXN3, BAG5, BBS9, BID, BLVRA, BLVRB, BOLA1, BOLA2, BPNT1,
BRAF, BRAT1, BROX, C11orf52, C18orf32, C1orf35, CABLES1, CADM3, CAMK1D, CAND1, CAND2, CANT1, CAPN1, CAPN2, CAPN8, CAPNS1, CAPS, CASP7, CCDC149, CCDC22, CCDC43, CCDC93, CDC42, CERK, CFL1,
CHD9, CHMP2A, CHMP6, CHUK, CIAO2A, CLIC6, CLINT1, CLMN, CNDP2, CNOT1, CNOT10, CNOT11, CNOT9, COG1, COG2, COG3, COG4, COG5, COG6, COG7, COMMD1, COMMD10, COMMD4, COMMD5, COMMD8,
COMT, COPA, COPB1, COPB2, COPG1, COPZ1, COQ10A, COQ10B, CORO1B, CPNE3, CPT1A, CRABP2, CRIP1, CRIP2, CRYM, CST1, CST5, CTDP1, CTPS2, CTTN, CUL3, CYBC1, CYTH1, CYTH2, DBI,
DBNL, DCPH1, DCTN4, DCTN5, DCTPP1, DCUN1D1, DCUN1D2, DCXR, DDT, DDX59, DDX6, DEDD, DENND10, DENND2A, DERA, DGCR6, DGKQ, DHTKD1, DHX32, DNPEP, DPP3, DSTN, DTD2, DUS1L, DUS2,
DUSP12, DYNLT3, EDC4, EEF1A2, EEIG1, EFHC1, EFHD1, EFNA1, EIF2AK1, EIF2D, EIF4E, EIF4ENIF1, ELP2, EML2, ENOPH1, ENOSF1, ENSA, EPHB1, EPRS1, EPS8L1, ERGIC3, ETF1, EXOC1, EXOC5, EXOC6,
EXOC7, EXOC8, FADD, FAH, FAM91A1, FAR2, FASN, FBN3, FBP1, FBP2, FCSK, FDPS, FHIP2A, FHIP2B, FIGN, FKBP4, FLAD1, FLII, FLT4, FN3KRP, G6PD, GAK, GALK1, GAMT, GAN,
GAPDH, GAPDHS, GAPVD1, GCA, GCN1, GCNT1, GDI1, GDPGP1, GFUS, GGA3, GGCT, GGPS1, GLTP, GMIP, GMPPA, GMPPB, GMPR2, GOLPH3L, GPATCH2, GPD1L, GPI, GPR158, GPS1, GRK2, GSK3A,
GSPT1, GSTCD, GSTT1, GUK1, HACL2, HAGH, HEATR5B, HECTD3, HERC1, HID1, HIF1AN, HIP1R, HMGCS2, HSD3B7, HSP90AA1, HSP90AB3P, HSPB1, HTT, HUS1, HUWE1, IARS2, ICA1, IDE, IDH2, IDI1,
IKBKB, IKBKE, IMPA2, IMPACT, IPO11, IPO9, IQGAP1, IRF3, ISOC1, ITPK1, ITPKC, JAKMIP1, JPT2, KCNN3, KCTD3, KIF13A, KIF21A, KIF3B, KIF3C, KIF5A, KIF5B, KLC2, KLHDC4, LANCL1, LCMT1,
LDHD, LMF1, LPCAT3, LPIN2, LPIN3, LRBA, LRSAM1, LSM14B, LYSMD1, MAB21L4, MADD, MAEA, MAN1A2, MAN1C1, MAP2K4, MAP2K7, MAP3K3, MAP3K4, MAPK1, MAPK12, MAPK14, MAPK3, MAPK6, MAPK9, MAPKAPK2,
MAPT, MARF1, MB, MEIOC, METTL13, MIF4GD, MOB2, MON2, MPI, MTCL2, MTHFSD, MTMR1, MTMR12, MTMR3, MVD, MVK, MYO5B, MZT2A, N4BP3, NAA25, NAGK, NANS, NAPG, NARS1, NAT1,
NBEA, NBEAL2, NCDN, NECAP1, NEK7, NEMF, NENF, NFATC2IP, NHERF1, NME2, NME3, NMRAL1, NPEPPS, NPHP4, NPL, NRDC, NUBP2, NUCKS1, NUDCD3, NUDT22, NUDT7, NUTF2, NVL, OCRL, ODF2,
OSBPL2, OTUD7A, PADI2, PAFAH1B3, PAK4, PANK4, PAPOLA, PAPSS2, PDCD4, PDCD6IP, PDLIM5, PDPK1, PDXDC1, PDZK1, PEA15, PEF1, PEX1, PEX11B, PFKL, PGD, PGK2, PGP, PHKB, PHKG2, PI4KB,
PIK3CB, PIK3R1, PITPNB, PKMYT1, PLA2G15, PLEKHF1, PLEKHF2, PMM1, PMM2, PMVK, PNPLA2, PPFIA1, PPFIA2, PPM1A, PPP1R13L, PPP1R37, PPP1R3D, PPP2CA, PPP2R1A, PPP2R5A, PPP2R5C, PPP2R5E, PPP4R1, PPP5C, PPP6C,
PPP6R3, PREX1, PRPSAP1, PRR14L, PRRC1, PRRT3, PRUNE1, PSAPL1, PSMB2, PTP4A1, PTPA, PTPN21, PTPN23, PUDP, PXMP4, PYCARD, RAB1B, RAB1C, RAB21, RAB3GAP1, RAB3GAP2, RAB3IP, RAB4B, RABGAP1, RABGGTA,
RABGGTB, RABL6, RAC1, RAD1, RAD9A, RALGAPA1, RALGAPB, RAPH1, RBBP8NL, RCAN3, REL, RELCH, RGL2, RHOC, RHOD, RHPN2, RIOK3, RLBP1, RMND5A, RNASEL, RNPEP, ROCK1, RPS6KB1, RPS6KB2, RRM2,
RTN2, RUNDC1, RXRG, S100A16, SAR1A, SAR1B, SCRN1, SCRN2, SCYL2, SCYL3, SDR16C5, SEC16A, SEC23B, SEC24A, SEC24B, SEC24D, SEC31A, SELENBP1, SEPHS2, SEPTIN5, SEPTIN7, SEPTIN8, SEPTIN9, SESTD1, SETD3,
SGSM3, SHOC2, SHTN1, SKIC2, SKIC3, SLC25A1, SLC25A18, SLC2A10, SLC35A2, SLC39A11, SLC39A6, SLC50A1, SLC66A3, SLC75A1, SMAD2, SMCR8, SMG1, SMG5, SMG7, SNAP47, SNCB, SNF8, SORBS3, SORD, SOS1,
SPAG9, SRGAP3, SRP54, SSH3, ST3GAL1, ST6GALNAC2, STARD10, STAT6, STK38L, STRIP1, STUB1, STXBP5L, SULT1A1, SULT1A3, SULT2B1, SYAP1, SYNGR2, TAB3, TBC1D10A, TBC1D10B, TBC1D15, TBC1D22B, TBC1D24, TBC1D9B, TBCD,
TBCE, TBCEL, TBCK, TBK1, TC2N, TDP1, TESK2, TEX9, TFAP2C, THUMPD1, TMC6, TMED3, TMEM160, TMEM184C, TMT1A, TNFRSF6B, TNPO2, TNS1, TP53I11, TRAF2, TRAF5, TRAPPC10, TRAPPC11, TRAPPC13, TRAPPC3,
TRAPPC4, TRAPPC5, TRAPPC6A, TRAPPC6B, TRAPPC8, TRIM25, TRIM26, TRIM3, TRPC4, TSC2, TSC22D3, TSPAN31, TSTD1, TTC39A, TTC39B, TTC39C, TTC9, TTN, TUBG2, TUBGCP2, TULP3, UBA1, UBE2O, UBE2Q1, UBE2Z,
UBE3A, UBL3, UBR1, UBR2, UBR3, UEVLD, UFD1, UNC45A, UPRT, USP13, USP14, USP27X, USP5, USP53, USP8, USP9X, VAC14, VAV2, VIPAS39, VPS13C, VPS13D, VPS16, VPS18, VPS25, VPS28,
VPS33B, VPS35L, VPS36, VPS39, VPS41, VPS4A, VPS4B, VPS51, VTCN1, VWA2, WBP2, WDFY3, WDR1, WDR26, WDR37, WDR41, WDR7, WDTC1, WIPI2, WNK1, XPNPEP1, XYLB, YKT6, YTHDF1, YWHAB,
ZBTB41, ZDHHC13, ZDHHC17, ZFYVE19, ZNF480, ZZEF1
